U2SURP
Homo sapiens, Enrichr library BioPlex 2017

Set type: proteins that physically interact with the named protein or belong to its complex
Resource: http://bioplex.hms.harvard.edu/

Genes (10):
- CSTF2T (cleavage stimulation factor subunit 2 tau variant)
- FGFR2 (fibroblast growth factor receptor 2)
- H1-6 (H1.6 linker histone, cluster member)
- JMJD6 (jumonji domain containing 6, arginine demethylase and lysine hydroxylase)
- PLOD1 (procollagen-lysine,2-oxoglutarate 5-dioxygenase 1)
- RBM17 (RNA binding motif protein 17)
- SNRPE (small nuclear ribonucleoprotein polypeptide E)
- U2AF2 (U2 small nuclear RNA auxiliary factor 2)
- WDFY2 (WD repeat and FYVE domain containing 2)
- ZRSR2 (zinc finger CCCH-type, RNA binding motif and serine/arginine rich 2)
